transporter regulator activity
Homo sapiens, Gene Ontology annotations

Binds to and modulates the activity of a transporter.

Identifier: GO:0141108
Parent terms: is a molecular function regulator activity
Child terms with annotated genes: channel regulator activity (186); transporter activator activity (30); transporter inhibitor activity (52)
Aspect: molecular function
Evidence codes: IBA biological aspect of ancestor; IDA direct assay; IEA electronic annotation; IGI genetic interaction; TAS traceable author statement

Genes annotated directly (6):
- STK39 (serine/threonine kinase 39): enables, TAS (has input SLC12A3; has input SLC12A1; has input SLC12A2) PMID:18843116
- SLC31A2 (solute carrier family 31 member 2): enables, IBA; IEA
- ACTB (actin beta): enables, IGI with SNCA (has input SLC6A2; regulates transport of noradrenaline; occurs in neuron; occurs in locus ceruleus; has input SLC6A2) PMID:18331289
- HAMP (hepcidin antimicrobial peptide): enables, IDA PMID:29237594
- OXSR1 (oxidative stress responsive kinase 1): enables, TAS (has input SLC12A3; has input SLC12A1; has input SLC12A2) PMID:18843116
- SNCA (synuclein alpha): enables, IGI with ACTB (has input SLC6A2; regulates transport of noradrenaline) PMID:18331289

Further genes annotated to more specific terms (195):
CAV1, KCNK2, PCSK9, TMPRSS3, CACNB3, FLNA, KCNMB4, ANK3, UNC93A, KCNAB3, PDE4B, DRD2, NHERF4, YWHAE, NHERF1, GPD1L, SCN1B, ACTN2, FGF13, DPP10, NPY2R, FGF11, ATP1B2, GEM, SCLT1,
PKP2, REM2, SLC5A3, CACNG3, RASA1, STX1A, KCNMB3, CABP1, PRKCB, GRM3, COMMD1, KCNE5, CLCN2, KCNAB2, RASA3, PHPT1, CACNB4, TMEM237, DRD4, STIM1, SUMO1, CLTRN, STAC2, NOS1, CACNG1,
LAMP2, SRI, KCNS3, ANKRD36C, ENSA, ATP1B1, SGK2, FXYD4, FXYD7, LAMP1, ATP1B3, TMEM168, CAMK2D, KCNE1, KCNV2, KCNG4, GRM2, BSND, ANO9, CACNG2, AKT1, CACNB1, WNK4, CABP4, FGF12,
STOML3, FKBP1B, BCL2, STIMATE, OSR1, KCNE2, KCNF1, STIM2, NEDD4, REM1, LRRC26, NALF1, CALM2, KCNE4, ARFGAP2, SCN2B, LRRC55, GNB1, SCN4B, AKAP9, CACNG8, KCNIP1, MICU1, CACNG5, CABP2,
GRM7, GSTM2, PDZK1, SLC30A1, KCNE3, NALF2, RACK1, WWP2, SGK1, GLRX, CACHD1, ATP2B4, ACE2, FXYD1, LRRC38, PRKACA, NEDD4L, TSPAN13, CNIH3, FXYD6P3, KCNIP4, PDE4D, NRXN2, CALM3, KCNG1,
ADRB2, STAC, GPLD1, KCNS2, KCNIP3, DDI2, FXYD6, KCNB2, CFTR, ATP2A3, PRKACB, RRAD, DPP6, ABCC9, CHRNA7, GNG2, ATP2A2, TMC7, AGT, KCNMB1, MCUB, PTPN3, CACNG4, AMBP, TNNI3,
HFE, FKBP1A, FXYD5, SMDT1, CACNG7, STOM, PRKACG, YWHAH, STAC3, KCNMB2, CHP1, KCNB1, ANK2, CACNG6, ITPR1, FGF14, FXYD2, ARPP19, CALM1, PRKG1, SNTA1, WNK3, RANGRF, HPCAL4, KCNIP2,
KCNV1, NRXN1, KCNS1, FHL1, PLN, CAV3, KCNG2, SCN3B, AMIGO1, KCNG3, LRRC52, NPY, PACSIN3, STOML1, DLG1, FXYD3, CABP5, KCNAB1, SNF8, SGK3
